# Des-AA1,2,4,5-[D-Trp8]SRIF

Organism: Homo sapiens
Source: Probes & Drugs

Targets (5):
- SSTR1 (somatostatin receptor 1): biochemical pActivity 7.1
- SSTR2 (somatostatin receptor 2): biochemical pActivity 7.55
- SSTR3 (somatostatin receptor 3): biochemical pActivity 6.65
- SSTR4 (somatostatin receptor 4): biochemical pActivity 8.48
- SSTR5 (somatostatin receptor 5): biochemical pActivity 8.07
